Gene list: Histidine-Rich Glycoprotein (HRG)
Species: Homo sapiens
Database: Enrichr library Elsevier Pathway Collection
Set type: genes taking part in a curated pathway
Resource: http://www.transgene.ru/disease-pathways/

Genes (15):
- ADAMTSL1 (ADAMTS like 1)
- CASP3 (caspase 3)
- CD36 (CD36 molecule (CD36 blood group))
- F12 (coagulation factor XII)
- FGF2 (fibroblast growth factor 2)
- HPSE (heparanase)
- HRG (histidine rich glycoprotein)
- IFNG (interferon gamma)
- IL2 (interleukin 2)
- PLG (plasminogen)
- SERPINA5 (serpin family A member 5)
- SERPINC1 (serpin family C member 1)
- SERPIND1 (serpin family D member 1)
- THBS1 (thrombospondin 1)
- THBS2 (thrombospondin 2)
